Organism: Homo sapiens
Source: MSigDB 2026.2.Hs, GO biological process

Members (24):
DDRGK1 ERLEC1 BTF3 RER1 YWHAE PPP1R15A INSIG1 GPAA1 KDELR3 NACA AKT1 STING1 FREY1 UBAC2 OS9 ANK2 HSPA5 KDELR2 RTN4 GABARAPL2 KDELR1 VAPA INSIG2 PDIA2

Set: GOBP_PROTEIN_LOCALIZATION_TO_ENDOPLASMIC_RETICULUM
protein localization to endoplasmic reticulum
Exact source: GO:0070972
